Organism: Macaca mulatta
Source: Gene Ontology annotations
Aspect: biological process
Evidence codes: IEA electronic annotation

Genes annotated directly: involved in, IEA (5):
PKM, SDS, ME3, PARP6, SRR

GO term: pyruvate biosynthetic process
The chemical reactions and pathways resulting in the formation of pyruvate, 2-oxopropanoate.
Identifier: GO:0042866
Synonyms: pyruvate anabolism; pyruvate biosynthesis; pyruvate formation; pyruvate synthesis
Parent terms: is a pyruvate metabolic process; is a monocarboxylic acid biosynthetic process
